Compound: PD169456
Species: Homo sapiens
Database: Probes & Drugs

Targets (19):
- PSMA5 (proteasome 20S subunit alpha 5): biochemical pActivity 8.19
- PSMB11 (proteasome subunit beta 11): biochemical pActivity 8.19
- PSMB9 (proteasome 20S subunit beta 9): biochemical pActivity 8.19
- PSMA2 (proteasome 20S subunit alpha 2): biochemical pActivity 8.19
- PSMB5 (proteasome 20S subunit beta 5): biochemical pActivity 8.19
- PSMB1 (proteasome 20S subunit beta 1): biochemical pActivity 8.19
- PSMA6 (proteasome 20S subunit alpha 6): biochemical pActivity 8.19
- PSMB10 (proteasome 20S subunit beta 10): biochemical pActivity 8.19
- PSMA1 (proteasome 20S subunit alpha 1): biochemical pActivity 8.19
- PSMA8 (proteasome 20S subunit alpha 8): biochemical pActivity 8.19
- PSMB7 (proteasome 20S subunit beta 7): biochemical pActivity 8.19
- PSMA7 (proteasome 20S subunit alpha 7): biochemical pActivity 8.19
- PSMB8 (proteasome 20S subunit beta 8): biochemical pActivity 8.19
- PSMA4 (proteasome 20S subunit alpha 4): biochemical pActivity 8.19
- PSMB6 (proteasome 20S subunit beta 6): biochemical pActivity 8.19
- PSMA3 (proteasome 20S subunit alpha 3): biochemical pActivity 8.19
- PSMB3 (proteasome 20S subunit beta 3): biochemical pActivity 8.19
- PSMB4 (proteasome 20S subunit beta 4): biochemical pActivity 8.19
- PSMB2 (proteasome 20S subunit beta 2): biochemical pActivity 8.19
